Salpingitis
Homo sapiens, Harmonizome dataset DISEASES Text-mining Gene-Disease Association Evidence Scores 2025

Set type: disease
Association: gene-disease associations from automated text-mining of biomedical literature
Measurement: association by text-mining

Genes (69):
CRP, HSPD1, OVGP1, TNF, IL6, AMH, IFNG, CEACAM3, IL1B, CEACAM21, TLR2, IL10, CD4, CXCL8, TLR4, IREB2, CEACAM1, IL1A, CEACAM5, TGFB1, HOXA10, ALB, PAX8, GNRH1, CD8A,
IL17A, IL4, IL2, SCARF1, STX2, CPNE4, CCL2, KLHL1, CEACAM6, C3, MYD88, STX1A, CNMD, VDAC1, ESR1, CAMP, EIF3K, CD248, DEFA5, OR10K2, BRCA1, CD46, KIT, POC1A, ACTB,
SPACA1, LTF, CTTNBP2, CFAP73, ZP1, CASP3, ZP4, C4B, NFKB1, LYSMD2, TP53, C4BPB, KRT7, LDLRAD1, DEFB115, THBS3, EMX2, LIF, CCL3
